# vitelline membrane formation

Organism: Rattus norvegicus
Source: Gene Ontology annotations
Aspect: biological process
Evidence codes: ISO sequence orthology

Construction of the vitelline membrane portion of the egg shell, a rigid structure required to maintain the shape of the egg.

Genes annotated directly (1):
- Ihh (Indian hedgehog signaling molecule): acts upstream of or within, ISO

Identifier: GO:0030704
Parent terms: is a developmental process involved in reproduction; is a cellular component assembly involved in morphogenesis; is a egg coat formation; is a extracellular matrix assembly
